# peripheral nervous system neuron development (GO:0048935)

Organism: Drosophila melanogaster
Source: FlyEnrichr library GO Biological Process GeneRIF Predicted zscore
Set type: genes predicted for the term from their co-expression with genes already linked to it

Genes (73):
- 18w (18 wheeler)
- ab (abrupt)
- AGO1 (Argonaute-1)
- bowl (brother of odd with entrails limited)
- br (broad)
- CadN (Cadherin-N)
- Cap-H2 (Chromosome associated protein H2)
- ci (cubitus interruptus)
- Cirl (Calcium-independent receptor for alpha-latrotoxin)
- Dad (Daughters against dpp)
- DCP2 (Decapping protein 2)
- DIP2 (DISCO Interacting Protein 2)
- dlp (dally-like)
- drl (derailed)
- ds (dachsous)
- ec (echinus)
- EcR (Ecdysone receptor)
- ed (echinoid)
- elav (embryonic lethal abnormal vision)
- emc (extra macrochaetae)
- Eph (Eph receptor tyrosine kinase)
- Ephrin (ephrin)
- esn (espinas)
- Fas3 (Fasciclin 3)
- fj (four-jointed)
- fra (frazzled)
- fs(1)h (female sterile (1) homeotic)
- ft (fat)
- fz2 (frizzled 2)
- grh (grainy head)
- gukh (GUK-holder)
- hbs (hibris)
- heph (hephaestus)
- ihog (interference hedgehog)
- Inx2 (Innexin 2)
- jing (jing)
- klar (klarsicht)
- kug (kugelei)
- N (Notch)
- Nf1 (Neurofibromin 1)
- Nipped-A (Nipped-A)
- Nrg (Neuroglian)
- Nrx-IV (Neurexin IV)
- numb (numb)
- PDZ-GEF (PDZ domain-containing guanine nucleotide exchange factor)
- pk (prickle)
- PlexA (Plexin A)
- PlexB (Plexin B)
- pod1 (pod1 coronin)
- Psi (P-element somatic inhibitor)
- psq (pipsqueak)
- Ptp10D (Protein tyrosine phosphatase 10D)
- pum (pumilio)
- robo1 (roundabout 1)
- sano (serrano)
- sd (scalloped)
- Sema1a (Semaphorin 1a)
- Sema2b (Semaphorin 2b)
- Ser (Serrate)
- shg (shotgun)
- sinu (sinuous)
- Src42A (Src oncogene at 42A)
- stan (starry night)
- tara (taranis)
- TBPH (TAR DNA-binding protein-43 homolog)
- Ten-a (Tenascin accessory)
- Toll-7 (Toll-7)
- Tollo (tollo)
- trn (tartan)
- uif (uninflatable)
- wg (wingless)
- wnd (wallenda)
- Wnt5 (Wnt oncogene analog 5)
